leiomyosarcoma
Homo sapiens, DisGeNET, all sources

UMLS: C0023269
Class: Neoplastic Process

Score 0.3 or more (5):
HMGA1, PTGS2, USP18, CSF3, DMD

Score 0.1 to 0.3 (3):
TP53, MED12, CHEK2

Score below 0.1, mostly text-mined (205):
CDKN2A, KIT, MDM2, BCL2, IGF2, TP63, MYC, PIK3CA, H3P10, ALK, ESR1, FH, PIK3CB, PIK3CD, PIK3CG, PTEN, CD274, AKT1, BRCA1, CALD1, VCAN, HTC2, SERPINE1, HMGA2, HHAT,
MYOCD, ACTB, ATM, AXL, CDH1, CTNNB1, DES, DFFB, IGF1, PGR, ABCB1, SNAI2, ZEB1, TYRO3, VIM, CD163, HDAC9, RRAS2, SMUG1, PRUNE2, MIR200C, ACVRL1, PARP1, AGTR1, AGTR2,
AMHR2, APEX1, BCL6, BGN, CCK, CD34, CD68, CDH2, CDK4, CDK8, CDO1, CETN1, CHGA, COL1A1, CR2, CSF1, NKX2-5, DAP, DCC, DDIT3, DFFA, DHCR24, DPEP1, E2F1, EGF,
EGFR, ELN, SLC29A1, EPHB2, ERCC5, EWSR1, F3, ACSL4, FASN, FCGR3A, FCGR3B, FGF2, FOLH1, FUS, GAS6, GGT1, GLI1, GRN, HIF1A, HMMR, HSP90AA1, IL1R1, CXCL8, INSRR, ITGA7,
JAK1, KRAS, LGALS3, MBD1, MEF2A, MEF2D, MET, MMP2, MRC1, GADD45B, MYLK, PPP1R12A, NME1, NPAS2, NTRK1, ROR2, PCP4, PDGFB, PDGFRA, PDGFRB, PECAM1, PLAG1, PLAU, MAPK1, RB1,
TSPAN31, SCN1A, SETMAR, SLPI, SMARCB1, SP3, SRC, SRF, SSX2, STAT3, TERT, TNS1, TOP2A, TP53BP1, TP73, VDR, VEGFA, VIPR2, CCDC6, COIL, SLC25A11, IFITM1, IRS2, SOCS3, LATS1,
SLC33A1, KLF4, ZEB2, DLEC1, MVP, EDIL3, ARL4C, NDC80, FERMT2, TOPBP1, RASSF1, TPX2, PEG10, TBC1D9, RFTN1, ZNF281, LMOD1, PDCD4, LEF1, UBASH3A, MOV10L1, FBLIM1, BCOR, ANO1, RCBTB1,
SMARCAD1, PNPLA2, WDR48, PRUNE1, ZNF250, FERMT3, OBSCN, TRIM63, MYLK2, MYLK3, WDR20, NACC1, AZIN2, RICTOR, CHAMP1, GADL1, RTL1, MIR10A, MIR125A, MIR152, MIR21, MIR221, MIR34C, MIR93, GGTLC5P,
SSX2B, GGTLC3, GGT2P, GGTLC4P, PGR-AS1
